Hedgehog 'off' state
Homo sapiens, Harmonizome dataset Reactome Pathways 2014

Link: http://www.reactome.org/PathwayBrowser/#/R-HSA-5610787
Set type: pathway

Genes (99):
ADCY1, ADCY10, ADCY2, ADCY3, ADCY4, ADCY5, ADCY6, ADCY7, ADCY8, ADCY9, BTRC, CSNK1A1, CUL1, DYNC2H1, FUZ, GLI1, GLI2, GLI3, GNAS, GPR161, GSK3B, IFT122, IFT140, IFT172, IFT52,
IFT57, IFT88, INTU, ITCH, KIF3A, KIF7, MKS1, NUMB, OFD1, PRKACA, PRKACB, PRKACG, PRKAR1A, PRKAR1B, PRKAR2A, PRKAR2B, PSMA1, PSMA2, PSMA3, PSMA4, PSMA5, PSMA6, PSMA7, PSMA8, PSMB1,
PSMB10, PSMB11, PSMB2, PSMB3, PSMB4, PSMB5, PSMB6, PSMB7, PSMB8, PSMB9, PSMC1, PSMC2, PSMC3, PSMC4, PSMC5, PSMC6, PSMD1, PSMD10, PSMD11, PSMD12, PSMD13, PSMD14, PSMD2, PSMD3, PSMD4,
PSMD5, PSMD6, PSMD7, PSMD8, PSMD9, PSME1, PSME2, PSME3, PSME4, PSMF1, PTCH1, RBX1, RPGRIP1L, RPS27A, SKP1, SMO, SUFU, TTC21B, TULP3, UBA52, UBB, UBC, WDR19, WDR35
